Disease: X-linked dyserythropoietic anemia
Species: Saccharomyces cerevisiae S288C
Database: Alliance of Genome Resources disease annotations
Description: An anemia characterized by early-onset anemia and bone marrow erythroid hypoplasia with variable neutropenia that has material basis in hemizygous splice-site mutation in the GATA1 gene on chromosome Xp11.23. This mutaion impairs expression of the long isoform of GATA1 but expression of a short form is seen.
Identifier: DOID:0112156
Synonyms: XLANP; X-linked anemia with/without neutropenia and/or platelet abnormalities; X-linked anemia with or without neutropenia and/or platelet abnormalities; X-linked dyserythropoietic anemia with abnormal platelets and neutropenia
Parent terms: is a X-linked recessive disease; is a neutropenia; is a blood platelet disease; is a anemia
Evidence codes: IEA electronic annotation

Associated genes (2):
- GZF3 (Gzf3p): implicated via orthology, IEA based on GATA1 (Hsa)
- GAT1 (Gat1p): implicated via orthology, IEA based on GATA1 (Hsa)
